Disease: proximal symphalangism
Species: Danio rerio
Database: Alliance of Genome Resources disease annotations
Description: A syndrome that is characterized by ankylosis of the proximal interphalangeal joints, carpal and tarsal bone fusion, and conductive deafness.
Identifier: DOID:0050788
Synonyms: Cushing's symphalangism; Cushing symphalangism; hereditary absence of proximal interphalangeal joints; hereditary absence of the proximal interphalangeal joints; Strasburger-Hawkins-Eldridge-Hargrave-McKusick syndrome; Strasburger-Hawkins-Eldridge syndrome
Parent terms: is a autosomal dominant disease; is a bone disease; is a syndrome; is a arthropathy
Child terms with annotated genes: proximal symphalangism 1 (2); proximal symphalangism 2 (1)
Evidence codes: IEA electronic annotation

Associated genes (2):
- nog1 (noggin 1): implicated via orthology, IEA based on NOG (Hsa)
- nog3 (noggin 3): implicated via orthology, IEA based on NOG (Hsa)

Further genes annotated to more specific terms (1):
- gdf5 (growth differentiation factor 5)
